# Activated NTRK3 signals through RAS

Organism: Homo sapiens
Source: miEAA, miRPathDB Reactome mature

microRNAs (14):
- hsa-miR-4632-3p
- hsa-miR-143-3p
- hsa-miR-543
- hsa-miR-663a
- hsa-miR-200b-3p
- hsa-miR-200a-3p
- hsa-miR-27a-3p
- hsa-miR-181a-5p
- hsa-miR-27b-3p
- hsa-miR-433-3p
- hsa-miR-429
- hsa-miR-200c-3p
- hsa-miR-365a-3p
- hsa-let-7a-5p
